Organism: Caenorhabditis elegans
Source: WormEnrichr library Coexpression Predicted GO Biological Process 2018
Set type: genes predicted for the term from their co-expression with genes already linked to it

Genes (200):
tub-2, cccp-1, lgc-58, dyn-1, gbb-2, unc-7, mec-1, sta-1, gap-1, cdka-1, tpa-1, unc-64, ckk-1, npr-3, madd-4, snt-3, pde-6, hif-1, cpna-5, egl-8, rbf-1, ubc-21, trp-1, olrn-1, cmk-1,
dkf-2, lgc-50, dep-1, kin-1, twk-39, abts-3, M03C11.1, lgc-56, ser-3, unc-49, sma-9, klu-2, rab-3, daf-4, cpna-4, pkc-1, daf-5, gbb-1, odr-10, ptl-1, saeg-1, acr-5, cal-4, dop-1, unc-9,
lin-59, jph-1, pde-4, lgc-31, mgl-2, gar-1, mef-2, nlp-14, F10E7.9, nhr-6, dgk-1, npr-18, gar-2, cab-1, tbc-16, tbc-8, fbxl-1, lad-2, pde-3, unc-13, jnk-1, unc-43, unc-77, daf-37, tyra-3,
unc-79, zoo-1, unc-73, plx-2, ist-1, aat-5, camt-1, flp-18, lin-2, unc-14, npr-27, lgc-46, glc-3, qui-1, ser-4, unc-2, unc-16, pde-1, cca-1, tmc-1, gcy-15, aex-3, flp-1, rig-6, gpa-3,
rpm-1, plc-1, unc-17, unc-70, unc-104, nkb-1, par-1, ncr-1, nlg-1, clip-1, scd-2, tom-1, pck-1, bug-1, dop-2, egl-21, npr-16, glr-3, sad-1, npr-14, syg-1, unc-31, gpa-7, ncx-4, jac-1,
eat-4, unc-80, unc-53, egl-4, mapk-15, twk-7, unc-58, ckr-2, gpcp-1, nca-2, tag-180, dlk-1, snt-4, amt-3, sbt-1, cfi-1, trk-1, egl-47, trp-2, pdfr-1, ace-2, marc-5, unc-32, mec-4, ptp-3,
unc-25, unc-44, dop-5, B0198.3, egl-2, flp-9, kin-2, grk-2, sulp-1, F54C9.7, unc-68, unc-33, unc-26, cha-1, slo-2, cho-1, rbc-1, lron-14, mgl-3, K09E9.4, kcc-2, dop-6, egl-10, frm-3, acy-2,
F21D12.3, unc-41, ccb-1, unc-103, dop-3, unc-18, syd-1, unc-36, egl-19, lin-14, ubc-17, lgc-39, unc-10, mnk-1, mca-3, hda-4, ceh-24, rga-6, slo-1, rimb-1, ida-1, tax-6, zfh-2, kcnl-2, K11H12.9

Gene set: positive regulation of synapse assembly (GO:0051965)
